# phagosome sealing defective

Organism: Caenorhabditis elegans
Source: WormBase phenotype annotations

The closure of a phagosome does not occur and it remains connected with the plasma membrane, leaving the lumen open to the outside.  Complete closure usually occurs once an apoptotic cell has been surrounded by an engulfing cell.

Genes whose perturbation gives this phenotype (7):
- C02C6.16: (allele) WBPaper00048406
- ced-1 (Cell death abnormality protein 1): (allele) WBPaper00048406
- dyn-1 (Dynamin): (allele) WBPaper00048406
- lst-4 (PX domain-containing protein;Sorting nexin lst-4): (allele) WBPaper00048406
- mtm-1 (Phosphatidylinositol-3,5-bisphosphate 3-phosphatase mtm-1): (allele) WBPaper00048406; (RNAi) WBPaper00048406
- ocrl-1 (Rho-GAP domain-containing protein): (RNAi) WBPaper00048406
- piki-1 (Phosphatidylinositol 3-kinase piki-1): (allele) WBPaper00048406

Identifier: WBPhenotype:0002394
Parent terms: is a engulfment variant
